Set: Lip and oral cavity cancer
Species: Homo sapiens
Database: Enrichr library Rare Diseases GeneRIF ARCHS4 Predictions
Set type: genes associated with a disease
Resource: https://www.ncbi.nlm.nih.gov/gene/about-generif

Genes (200):
LMNA, DSP, TMBIM1, CYFIP1, FZD6, HAS3, COL7A1, GPR87, LAMA3, EHD2, SHC1, PSMD2, CTNND1, IL20RB, MAP3K6, CDH3, GALNT2, ACTN4, CKAP4, KRT17, SURF4, PDIA3, EXT2, FLNB, TSPAN4,
MRC2, MYO1E, KRT16, BMP1, ZC3H12A, SRC, CTNNA1, PTPRK, WDR1, MOGS, MYH9, MYO1B, FGFBP1, SACK1G, SLC7A1, GRN, TRIP10, CD151, RAB35, EPHA2, TINAGL1, LIMA1, ITGA3, PLXNB2, CERS3,
TJP2, ZDHHC5, SH3PXD2B, KRT6A, KCTD11, ITPR3, APH1A, TMEM63B, LAMP1, TNS4, SPHK1, PERP, MMP14, FERMT1, SLC39A7, IER3, PXDC1, SEMA3F, ADGRF4, FN1, MPZL1, COL17A1, GJB3, HDLBP, LAMC1,
ABCC1, PNLIPRP3, NFE2L1, APP, AHNAK2, MICALL1, ITGA2, PXDN, ACTN1, ITGB6, TACSTD2, PLXNA1, JUP, ITGB1, S100A11, SNX33, CAPN2, TNFRSF12A, CLCA2, DSC2, LAMC2, SZRD1, PKP3, DSG3, ADAM9,
CPA4, VCP, FRMD6, COPG1, SACK1H, GANAB, FLII, SEC61A1, SERPINB5, PKP1, EIF4G1, RAD23B, ETF1, YKT6, LRRC59, PVR, DSC3, F3, MYO1C, NECTIN1, PXN, GJB4, ITGB5, SPSB1, EHD4,
SERPINH1, SFN, GIPC1, SMTN, TPM4, SDC1, KRT6B, PLCB3, LAD1, SDF4, CD109, CAPNS1, RRBP1, CLTB, ATP13A3, GJB5, CD9, IFFO2, TNIP1, PALM2AKAP2, NT5E, TRIM29, CHPF2, LASP1, LAMB3,
KRT75, C22orf23, KRT14, PDCD1LG2, KIRREL1, ADAM15, ANKRD52, PTHLH, CALR, CD276, APLP2, KRT5, PKM, TUBB6, GJB2, RARG, ANXA8L1, ISY1-RAB43, CNOT12, KLK5, MGAT1, MMP10, CAVIN1, EXT1, PPARD,
UBE2Z, MYOF, CLIC4, P4HB, GPR107, S100A16, IRF6, GNG12, ITPKC, SERINC2, RPN1, FLNA, SDC4, ANXA8, TPD52L2, NIBAN2, CDC42BPB, TBC1D2, TMED9, CAPN1, NECTIN2, ITGA6, OSMR, TP63, NDST1
